# protein/peptide distribution: abnormal (part 7 of 8)

Organism: Saccharomyces cerevisiae S288C
Source: Saccharomyces Genome Database phenotype annotations

The location(s) where the specified protein is found within the cell.

Genes whose perturbation gives this phenotype, continued:
- SOG2: null, classical genetics, unable to restrict Ace2p to the daughter cell nucleus PMID:12972564; null, classical genetics, decreased localization to mother and daughter cell nuclei PMID:12972564; null, classical genetics, does not localize to mother and daughter cell nuclei PMID:12972564; 1 more
- SOL3: null, systematic mutation set, type I mutants display a dot-like intracellular localization in addition to plasma membrane labeling PMID:16330752
- SOP4: null, classical genetics, mild but detectable mislocalization of Fks1p, normally detected at the plasma membrane of the bud, t PMID:42441850
- SPA2: null, classical genetics, modest reduction in the localization of Kar9p to a single dot at the bud tip (75% vs 85% in wt) in m PMID:10085294; null, classical genetics, alpha-factor, Kar9p localizes to a broad region at the shmoo tip (50%), rather than being concentrated as a single PMID:10085294; null, homozygous diploid, fail to concentrate Sec4p at the bud tip during apical growth, and at the mother-bud neck (division  PMID:10866679; 22 more
- SPC110: conditional, systematic mutation set, elevated temperature (37°C), class I mutant; partial phenotype with some displaying asymmetric localization of Ace2p in telophase PMID:32878900; reduction of function, classical genetics, alpha factor block release, delay in relocalizing Cdc14p to the nucleolus 70 min post-release from a cell cycle block when wt ce PMID:36259662
- SPC24: conditional, systematic mutation set, elevated temperature (37°C), class I mutant; partial phenotype with some displaying asymmetric localization of Ace2p in telophase PMID:32878900
- SPC25: conditional, systematic mutation set, elevated temperature (37°C), class I mutant; partial phenotype with some displaying asymmetric localization of Ace2p in telophase PMID:32878900
- SPC29: conditional, classical genetics, elevated temperature (34°C), reduction in Spc42p incorporation into SPBs; 47% of cells incorporate Spc42p into the SPB compared t PMID:12486115; conditional, systematic mutation set, elevated temperature (26°C), class I mutant; partial phenotype with some displaying asymmetric localization of Ace2p in telophase PMID:32878900
- SPC34: conditional, systematic mutation set, elevated temperature (37°C), class I mutant; partial phenotype with some displaying asymmetric localization of Ace2p in telophase PMID:32878900
- SPE1 (ornithine decarboxylase SPE1): null, classical genetics, foci located in the interior of the nucleus rather than correctly positioned at the periphery PMID:19001125
- SPF1: null, classical genetics, migrates in a less dense membrane fraction compared to wildtype PMID:11791712; null, systematic mutation set, vacuolar staining is absent but delivery to the plasma membrane is normal or enhanced PMID:16330752; null, classical genetics, Gem1p and other tail-anchored proteins of the mitochondrial outer membrane are mislocalized to the E PMID:22918956; 3 more
- SPO11: null, homozygous diploid, Ski8p is not localized to meiotic chromosomes PMID:14992724; null, homozygous diploid, decreased localization to chromatin during meiosis PMID:15044957; null, classical genetics, sporulation media, Increased nuclear localization, decreased centromeric locaization during anaphase I, similiar distri PMID:31964755
- SPO12: null, classical genetics, Cdc14p was not released from the nucleolus PMID:12598903; null, classical genetics, synchronized, delay in the transient release of Cdc14p from the nucleolus of synchronized cells in early anaphase PMID:15273393; null, homozygous diploid, meiosis I, severely delays the release of Cdc14p from the nucleolus during early-anaphase of meiosis I; release PMID:37530060
- SPO13: reduction of function, homozygous diploid, kinetochore localization of Mam1p in metaphase I is prevented, indicative of a defect in monopolin r PMID:19013276; null, homozygous diploid, sporulating cells, decreased localization to centromeric and pericentric regions in meiotic cells PMID:16357219
- SPO71 (Spo71p): null, homozygous diploid, elongated-bar pattern of wt is absent, and it localizes in a circular structure, during both meiosis PMID:22611022; null, classical genetics, Vps13p fails to localize to prospore membrane during sporulation PMID:24036347
- SPO77: null, homozygous diploid, Don1p is not removed from the leading edge of elongated and closed prospore membranes like it is in  PMID:27182947
- SPS1: null, homozygous diploid, Don1p is not removed from the leading edge of elongated and closed prospore membranes like it is in  PMID:27182947; null, homozygous diploid, meiotic anaphase II, large decrease in the percentage of anaphase II cells with sustained release of Cdc14p from the nucl PMID:32788308
- SPT16: conditional, classical genetics, elevated temperature (37°C), Cbk1p is mislocalized to bright cytoplasmic foci in isogenic cells rather than being localized to th PMID:32878900; conditional, classical genetics, elevated temperature (37°C), Mob2p is mislocalized to cytoplasmic foci rather than being localized to the mitotic bud neck and as PMID:32878900; conditional, classical genetics, elevated temperature (37°C), class II mutant; almost complete loss of asymmetric localization of Ace2p to nuclei of isogenic telo PMID:32878900; 6 more
- SPT4: null, classical genetics, disrupts asymmetric sorting to the daughter cell nucleus, via HO-ADE2 genetic assay PMID:20713510
- SRL3: activation, classical genetics, very rapid reduction in the average level of nuclear Cln3p PMID:24374311; null, classical genetics, increase in the average level of nuclear Cln3p and increase in the proportion of cells with high lev PMID:24374311; overexpression, classical genetics, rapid reduction in the average level of nuclear Cln3p PMID:24374311
- SRL4 (Srl4p): null, classical genetics, sporulation, increased percentage of cells containing Spr1-GFP in ascal cytoplasm PMID:19779569
- SRM1: overexpression, classical genetics, Rap1p shows a diffuse pattern of localization, interpreted as delocalized from telomeres PMID:16956377; overexpression, classical genetics, Sir3p shows a diffuse pattern of localization, interpreted as delocalized from telomeres PMID:16956377; conditional, classical genetics, elevated temperature (34°C), mislocalized to the cell periphery rather than the nuclear envelope, implicating the Ran-dependent n PMID:21785410; 2 more
- SRN2: null, classical genetics PMID:16361226; null, systematic mutation set, vacuolar staining is absent but delivery to the plasma membrane is normal or enhanced PMID:16330752
- SRP40: null, classical genetics, blue light (450-490nm), moderate reduction in blue-light induced nuclear localization of Msn2 PMID:33198745
- SRS2: null, classical genetics, defective nuclear accumulation PMID:23169651; overexpression, homozygous diploid, fewer Rad51p foci form on meiotic chromosomes PMID:23770697
- SRV2: null, classical genetics, only 14% of cells show GFP-Sec4p polarization to bud tip compared with 70& for wild-type PMID:23135996
- SSA2: null, classical genetics, dodecameric form accumulates in a prevacuolar compartment PMID:10745074
- SSC1: overexpression, classical genetics, decreased percentage of cells with mitochondrial Hsf1p PMID:29423676
- SSD1 (mRNA-binding translational repressor SSD1): null, classical genetics, PIR family proteins fail to localize to the cell wall PMID:11208019; null, classical genetics, heat shock (46°C), pretreatment at 37 deg C for 30 min, followed by heat shock for 30 min; punctate distribution of Hsp PMID:18936161; reduction of function, classical genetics, elevated temperature (37°C), increased percentage of telophase cells with no Ace2p in either mother or daughter cell nuclei; perc PMID:32878900
- SSE1 (adenyl-nucleotide exchange factor SSE1): null, classical genetics PMID:22908312
- SSH1: null, classical genetics PMID:12206772
- SSH4: null, classical genetics, Ypq1-GFP localized to vacuole membrane instead of vacuole lumen after 6 hrs lysine starvation PMID:33351099
- SSK2: null, classical genetics, blue light (450-490nm), moderate reduction in blue-light induced nuclear localization of Msn2 PMID:33198745
- SSL2 (TFIIH/NER complex ATPase/helicase subunit SSL2): conditional, systematic mutation set, elevated temperature (37°C), class I mutant; partial phenotype with some displaying asymmetric localization of Ace2p in telophase PMID:32878900
- SSN3: null, classical genetics, abnormal localization of active Ras2 in the null mutant, as assayed with the probe, 2X RBD-GFP PMID:38002301
- SSP1: null, homozygous diploid, Don1p is diffusely distributed throughout the cytoplasm, rather than localizing to the leading edges PMID:41003207; null, homozygous diploid, Don1p is diffusely distributed throughout the cytoplasm in the majority (78%) of cells, with some (2 PMID:41003207
- SSP2: null, homozygous diploid, late meiosis II, Smk1p localizes to the prospore membrane but does not localize to the leading edge of the growing pr PMID:33466572
- SSU72 (RNA polymerase II subunit A C-terminal domain phosphatase): conditional, systematic mutation set, elevated temperature (37°C), class I mutant; partial phenotype with some displaying asymmetric localization of Ace2p in telophase PMID:32878900
- SSZ1: null, systematic mutation set, type I mutants display a dot-like intracellular localization in addition to plasma membrane labeling PMID:16330752
- STE12: overexpression, classical genetics, overproducer exhibits increased nuclear localization of Fus3p during the mating response PMID:17963515; null, classical genetics, galactose-containing media, delay in clustering of Cdc42p at the incipient bud site in filamentous growth inducing conditions PMID:32079658; null, classical genetics, galactose-containing media, delay in recruitment of septins to the incipient bud site in filamentous growth inducing conditions PMID:32079658
- STE14: null, classical genetics, Ras1p and Ras2p no longer localized to the plasma membrane; similar results seen for GFP-Ras1p local PMID:20162532
- STE18: null, classical genetics, plasma membrane localization reduced by more than 90% PMID:8995254
- STE20: null, systematic mutation set, type I mutants display a dot-like intracellular localization in addition to plasma membrane labeling PMID:16330752; null, classical genetics, glucose deprivation or growth to high cell density, accumulation into mRNA processing bodies (P-bodies) is reduced PMID:20513766
- STE24: null, classical genetics, N-glycosylated Rme1p, elevated in the null mutant, localizes to the ER lumen, indicative of enhanced PMID:32513868
- STE4: null, classical genetics, alpha factor, recruitment of Ste5p to the cell surface of mating projection tips is blocked PMID:9732267; overexpression, classical genetics, Ste5p is recruited to the cell surface of mating projection tips in the absence of pheromone PMID:9732267; unspecified, classical genetics, alpha factor, localization of Rho1p to the shmoo tip in responsive cells is reduced from ~72% in wt to 25% in muta PMID:12660244
- STH1: conditional, classical genetics, elevated temperature (37°C), Ame1p mislocalization indicates disruption of the inner kinetochore PMID:22593210; conditional, classical genetics, elevated temperature (37°C), Spc24p mislocalization indicates disruption of the outer kinetochore PMID:22593210
- STI1: null, systematic mutation set, type II mutants exhibit exaggerated vacuolar and reduced plasma membrane labeling PMID:16330752
- STM1 (Stm1p): null, classical genetics, increased association of Yef3p with 80S monosomes and ligher polysomes PMID:19666721
- STP22: null, classical genetics PMID:16361226
- STS1: conditional, classical genetics, elevated temperature (37°C), decreased nuclear accumulation PMID:21075847
- STT4: conditional, classical genetics, elevated temperature (38°C), accumulates in the cytoplasm rather than at the cell periphery PMID:12015967; conditional, classical genetics, elevated temperature (37°C), redistribution from the cell surface to the cytosol and intracellular speckles PMID:15689497; conditional, classical genetics, elevated temperature (37°C), severe defect in cortical localization PMID:16209942; 1 more
- STU1: conditional, systematic mutation set, elevated temperature (37°C), class I mutant; partial phenotype with some displaying asymmetric localization of Ace2p in telophase PMID:32878900; reduction of function, classical genetics, synchronized | nocodazole (30μg/ml), 55% reduction in Slk19p localization to unattached kinetochores, and kinetochore declustering PMID:42461244; reduction of function, classical genetics, synchronized | nocodazole (30μg/ml), 83% reduction in Slk19p localization to unattached kinetochores, and kinetochore declustering PMID:42461244; 2 more
- STU2: conditional, systematic mutation set, elevated temperature (37°C), class I mutant; partial phenotype with some displaying asymmetric localization of Ace2p in telophase PMID:32878900
- STV1: null, classical genetics, glucose starved (0.5%) for 3 days followed by glucose readdi, accumulation of fructose-1,6-bisphosphatase in the vacuolar import and degradation (VID) vesicle fra PMID:16874049
- SUR1: null, classical genetics, decreased localization to the medial Golgi and increased accumulation in the vacuole lumen PMID:22553352
- SUR2: null, classical genetics, accumulates in the Golgi/vacuole in addition to the plasma membrane PMID:16330752; null, systematic mutation set, type I mutants display a dot-like intracellular localization in addition to plasma membrane labeling PMID:16330752
- SUS1 (Sus1p): null, classical genetics, strongly mislocalized from the nuclear rim in wild type to the cytoplasm and nucleoplasm PMID:19269973
- SVP26: null, classical genetics, accumulation of Mnn4p in ring-like and cortical ER structures and reduced amounts in dot-like Golgi  PMID:30842360
- SWA2: null, homozygous diploid, systematic mutation set PMID:19064668; null, homozygous diploid, localization of Bud8p to growing bud tips, which will become the distal poles of the newborn daughte PMID:24039741; null, homozygous diploid, localization of Rax2p to growing bud tips, which will become the distal poles of the newborn daughte PMID:24039741
- SWD2: conditional, systematic mutation set, elevated temperature (37°C), class I mutant; partial phenotype with some displaying asymmetric localization of Ace2p in telophase PMID:32878900
- SWE1: null, homozygous diploid, fail to concentrate Sec4p at the bud tip during apical growth, and at the mother-bud neck (division  PMID:10866679
- SWI3: null, classical genetics, no obvious foci; diffused fluorescence in the entire nucleus PMID:19001125
- SWR1: null, classical genetics, decreased recruitment of Htz1p to centromeric regions PMID:15353583
- SYP1 (Syp1p): null, classical genetics, loss of reporter localization to the bud neck; similar results seen for other actin cortical patch p PMID:19776351; null, classical genetics, delays the incorporation of Cdc10p into new rings at the presumptive bud site after septin ring spli PMID:36476870; null, classical genetics, delays the incorporation of Cdc11p into new rings at the presumptive bud site after septin ring spli PMID:36476870
- SYS1: null, classical genetics, mislocalization of Arl1p, a Golgi-derived protein, to the cytosol PMID:15077114; null, classical genetics, mislocalization of Arl1p, Arl3p and Imh1p, Golgi-derived proteins, to the cytosol PMID:15077113; null, classical genetics PMID:21562219
- SYT1: null, classical genetics, decreased localization to the late Golgi PMID:20841378
- TAF14: null, homozygous diploid, systematic mutation set PMID:19064668
- TAF2: conditional, classical genetics, elevated temperature (34°C), reduction in Spc42p incorporation into SPBs PMID:12486115
- TAG1: null, classical genetics, nitrogen starvation, increased Atg13p perivacuolar puncta, representing the PAS, present after 24 hr of nitrogen starvati PMID:33536246; null, classical genetics, nitrogen starvation, increased Atg2p perivacuolar puncta, representing the PAS, present after 24 hr of nitrogen starvatio PMID:33536246
- TAO3 (Tao3p): null, classical genetics, localizes weakly to both mother and daughter cell nuclei at the end of mitosis rather than being res PMID:12972564; null, classical genetics, aberrant localization to the nucleus of some late G1 phase cells (normally disappears from the daugh PMID:12972564
- TAP42 (Tap42p): conditional, classical genetics, elevated temperature (37°C), significant amounts of Msn2p localize to the nucleus relative to wt after temperature shift PMID:12820961
- TBF1: reduction of function, classical genetics, significant increase in abundance of Sir4p on telomere-adjacent sites (1.5–3.1 kb from the subtelome PMID:41505095
- TCA17: null, classical genetics, decreased polar localization accompanied by increased internal localization PMID:19220810; null, classical genetics, punctate localization pattern is lost and localization appears diffuse PMID:19220810; null, classical genetics, small decrease in amount of Bet5p in the TRAPP II complex PMID:19220810
- TCO89: null, classical genetics, atmospheric pressure (0.1MPa), Tor1p localizes to the vacuolar membrane, cytoplasm and occasionally foci at atmospheric pressure in PMID:32801125; null, classical genetics, high pressure (25MPa), Tor1p remains localized to the vacuolar membrane and cytoplasm but rarely to foci at high pressure i PMID:32801125
- TDA1: null, classical genetics, glucose (0.05%), Increased nuclear localization in high glucose conditions PMID:37196001
- TDA2: null, classical genetics, localization of Abp1 to endocytic sites is increased PMID:28706108; null, classical genetics, localization of Aim21p to endocytic sites is severely reduced PMID:28706108; null, classical genetics, localization of Cap1 to endocytic sites is reduced PMID:28706108
- TDP1: null, classical genetics PMID:12206772; null, classical genetics, increased number foci at nuclear periphery, with individual dots less intense than normal PMID:19001125
- TEC1: null, classical genetics, galactose-containing media, Sho1p migrates back and forth along the distal pole and fails to become enriched at the incipient bu PMID:32079658
- TED1: null, classical genetics, Reduction of export of GFP-Gas1p from ER PMID:27325793
- TEL1 (DNA-binding protein kinase TEL1): null, classical genetics, no obvious foci; diffused fluorescence in the entire nucleus PMID:19001125
- TEL2: conditional, classical genetics, permissive temperature (30°C) | single double-strand break (, reduction in the enrichment of Tel1p at DSB from 30 to 7.5 fold PMID:18334620; conditional, classical genetics, nutrient-rich medium | elevated temperature (37°C), precocious nuclear localization under nutrient-rich conditions PMID:21552543; conditional, systematic mutation set, elevated temperature (37°C), class I mutant; partial phenotype with some displaying asymmetric localization of Ace2p in telophase PMID:32878900
- TEM1: conditional, classical genetics, elevated temperature (37°C), distribution of Kar9p on metaphase spindles is less asymmetric than in wild type PMID:22385961; conditional, classical genetics, elevated temperature (37°C), increased proportion of new SPBs is missegregated to the bud PMID:22385961
- TFC3: conditional, classical genetics, elevated temperature (37°C), association of cohesin loading complex subunit with chromosomes is reduced; 2-fold PMID:18708580; conditional, classical genetics, elevated temperature (37°C), association of condensin complex subunit with chromosomes is reduced; 2-fold PMID:18708580
- THP1: null, classical genetics PMID:12206772
- TIM50: reduction of function, systematic mutation set, reduction in the targeting and integration of an Oxa1-Ura3 fusion protein into the mitochondria inne PMID:30213914
- TLD1: reduction of function, classical genetics, GFP-Bsc2 was longer detected at lipid droplets PMID:37889293; reduction of function, classical genetics, GFP-Bsc2 was longer found at lipid droplets PMID:37889293
- TLG2: null, classical genetics, relative to wt where Dnf2p localizes to the cell surface, concentrating at the small bud cortex and  PMID:22177957
- TMA23: null, systematic mutation set, vacuolar staining is absent but delivery to the plasma membrane is normal or enhanced PMID:16330752
- TMS1: null, classical genetics, slight increase in the localization of Cps1p to dot-like structures (0.52 dots/cell vs 0.12 dots/cel PMID:39271159; null, classical genetics, slight increase in the localization of Ste6p to dot-like structures (0.59 dots/cell vs 0.39 dots/cel PMID:39271159
- TOF2: null, systematic mutation set, mutant exhibits increased spontaneous formation of perinuclear foci containing Cmr1p PMID:25817432
- TOM1: null, systematic mutation set, mutant exhibits increased spontaneous formation of perinuclear foci containing Cmr1p PMID:25817432
- TOM7: null, classical genetics, stationary, increased cytosolic mislocalization of Vma5p, a cytosolically oriented peripheral membrane subunit o PMID:42045445
- TOM70: null, classical genetics, increase in the co-localization of tail-anchored protein Fis1p with the peroxisomal marker Pex3-GFP, PMID:40175596; null, classical genetics, increase in the co-localization of tail-anchored protein Gem1p with the peroxisomal marker Pex3-GFP, PMID:40175596
- TOM71: null, classical genetics, increase in the co-localization of tail-anchored protein Fis1p with the peroxisomal marker Pex3-GFP, PMID:40175596; null, classical genetics, increase in the co-localization of tail-anchored protein Gem1p with the peroxisomal marker Pex3-GFP, PMID:40175596; overexpression, classical genetics, increase in the localization of tail-anchored protein Fis1p to mitochondrial from 70 to 81%, and a m PMID:40175596
- TPI1: null, systematic mutation set, type I and II mutants display a dot-like intracellular localization, exaggerated vacuolar labeling,  PMID:16330752
- TPK1: null, classical genetics, Lif1p localization to the nucleus is lost in the null mutant with or without DNA damage PMID:34244791; null, classical genetics, Nej1p localization to the nucleus is lost in the null mutant with or without DNA damage PMID:34244791
- TPK2: null, classical genetics, filamentous growth conditions, localization shift to nucleus impaired PMID:18417610; null, classical genetics, increase in the quantity of Jhd2p localized to the nucleus with a granular distribution PMID:36167807
- TPM1: null, classical genetics, in contrast to wt cells where Tpm2p is detected along actin cables, and in large budded cells as a b PMID:9864365; null, classical genetics PMID:16361226; null, classical genetics, only 15% of cells show GFP-Sec4p polarization to bud tip compared with 70& for wild-type PMID:23135996
- TRR1: null, classical genetics, Yap1p accumulates in the nucleus PMID:25247923
- TRS120: conditional, classical genetics, elevated temperature (37°C), large decrease in targeting of Chs3p to the bud neck indicative of a recycling defect PMID:16314430; conditional, classical genetics, elevated temperature (37°C), localization of COPI altered with increased cytosolic haze; similar results with Ret2p-GFP PMID:16314430; conditional, classical genetics, elevated temperature (37°C), recycling of Snc1p is defective; accumulates on intracellular membranes, early endosomes, and within PMID:16314430
- TRS130: conditional, classical genetics, elevated temperature (37°C), punctate distribution (Golgi) is enhanced PMID:17041589; conditional, classical genetics, elevated temperature (37°C), punctate distribution (Golgi) is lost and distribution becomes diffuse PMID:17041589; conditional, classical genetics, elevated temperature (37°C), large decrease in targeting of Chs3p to the bud neck indicative of a recycling defect PMID:16314430; 1 more
- TRS33: null, classical genetics, decreased Golgi localization; interaction with Trs20p abolished PMID:19220810; null, classical genetics, decreased polar localization accompanied by increased internal localization PMID:19220810; null, classical genetics, punctate localization pattern is lost and localization appears diffuse PMID:19220810; 1 more
- TRS65: null, classical genetics, punctate distribution reduced and becomes more diffuse, especially at 37 deg C PMID:17475775; null, classical genetics, decreased Golgi localization; interaction with Trs20p abolished PMID:19220810; null, classical genetics, decreased polar localization accompanied by increased internal localization PMID:19220810; 1 more
- TRS85: null, classical genetics, retained in the cytosol, indicative of a vacuolar targeting defect PMID:16079147; null, classical genetics, decreased polar localization accompanied by increased internal localization PMID:19220810; null, classical genetics, localization to preautophagosomal structure (PAS) disrupted PMID:23129774; 4 more
- TSA1: null, classical genetics PMID:16361226
- TSC11: null, classical genetics, reduction of plasma membrane puncta formation PMID:30969890; repressible, classical genetics, Avo2p is completely displaced from the plasma membrane upon degradation Avo3p, but remains stable in PMID:30969890; repressible, classical genetics, Bit61p is completely displaced from the plasma membrane upon degradation Avo3p, but remains stable i PMID:30969890; 1 more
- TSC13: conditional, classical genetics, elevated temperature (37°C), temperature-dependent destabilization of Pma1p and vacuolar localization of Pma1p-GFP PMID:15817474
- TTI1: conditional, classical genetics, nutrient-rich medium | elevated temperature (37°C), precocious nuclear localization under nutrient-rich conditions PMID:21552543
- TTI2: repressible, classical genetics, mislocalization of Tra1p to foci outside of the nucleus PMID:27172216; repressible, classical genetics, mislocalization to Mec1p to foci outside of the nucleus PMID:27172216
- TUB1: reduction of function, classical genetics PMID:27466378; null, classical genetics, anaphase, localization of Kar3p to anaphase spindles is increased in Tub3-only relative to wt and increased to PMID:40711471
- TUB2: unspecified, classical genetics, displays a disorganized appearance along the preanaphase spindle with some extra foci off the spindl PMID:17030980; reduction of function, heterozygous diploid, Kip3p-3YFP localization to microtubule plus-ends is decreased PMID:23001566; conditional, classical genetics, reduced temperature (10°C), GFP-Snc1p enriched at mother cell cortex; loss of polarized localization PMID:27466378; 2 more
- TUB3: null, classical genetics, anaphase, anaphase localization of Cin8p, involved in cross-linking midzone microtubules and generating outwar PMID:40711471
- TUF1: null, systematic mutation set, Pdr16-Cherry no longer targeted to lipid droplets (LD) PMID:29187527
- TUL1: null, classical genetics, Orm2-3A, a mutant with Ypk1p phosphosites (S46, S47 and S48) mutated, accumulates almost exclusively PMID:31368600; null, classical genetics, Orm2p, an ER protein in wt cells, accumulates in post-ER compartments in the null mutant such as the PMID:31368600
- TUP1: null, homozygous diploid, weak signal localizes to polarized sites in less than 10% of cells PMID:11452010
- UBC4: null, classical genetics, ammonium, similar results with ethanol PMID:19809202
- UBC9: conditional, classical genetics, Dna2-GFP clustered into discrete nucleoplasmic foci with Rad52-YFP at 37°C PMID:19150434
- UBP15 (ubiquitin-specific protease UBP15): null, systematic mutation set, Pdr16-Cherry no longer targeted to lipid droplets (LD) PMID:29187527
- UBP2: null, classical genetics, decreased rate of sorting to the vacuole PMID:19165343
- UBP3: null, systematic mutation set, type I mutants display a dot-like intracellular localization in addition to plasma membrane labeling PMID:16330752; null, classical genetics, Ktr3p is mislocalized to the vacuole lumen rather than Golgi-like puncta in wt cells PMID:32673164; null, classical genetics, Mnn11p is partially mislocalized to the vacuole, with some wt Golgi-like puncta in YEPD; however in  PMID:32673164; 2 more
- UBP6: null, classical genetics, Gnp1p accumulates on the plasma membrane with reduced intracellular levels, indicative of defective  PMID:31640922
- UBX2: null, classical genetics, mislocalized from lipid droplet assembly sites during the diauxic shift PMID:22454508; null, classical genetics, redistribution of Erg1p from lipid droplets to the ER PMID:22454508; null, classical genetics, redistribution of Erg6p from lipid droplets to the ER PMID:22454508
- UFD1: conditional, classical genetics, loss of nucleoplasmic localization and increase in perinuclear envelope association; similar results PMID:11598205; conditional, classical genetics, cycloheximide chase, export of misfolded CPY from ER to cytoplasm is inhibited PMID:11740563; conditional, classical genetics, elevated temperature (37°C), association with ER membranes is reduced PMID:11733065; 3 more
- UIP4: null, classical genetics, reduction in the distribution of Pom33p to the cortical ER relative to wt, with the majority present PMID:35171083; overexpression, classical genetics, severe clustering of Nsp1 in the nuclear envelope, with some cytoplasmic spots PMID:35171083
- ULP2: null, classical genetics, ChIP, increased accumulation of SUMO/Smt3p at snoRNA and ribosomal protein genes PMID:30575729
- UME6: null, systematic mutation set, vacuolar staining is absent but delivery to the plasma membrane is normal or enhanced PMID:16330752

Child terms with annotated genes: protein/peptide distribution: abnormal (dimethyl diselenide) (1); protein/peptide distribution: abnormal (sirolimus) (14); protein/peptide distribution: abnormal (methyl methanesulfonate) (9); protein/peptide distribution: abnormal (1-NM-PP1) (2); protein/peptide distribution: abnormal (latrunculin A) (2); protein/peptide distribution: abnormal (disodium 4,7-diphenyl-1,10-phenanthroline 4',4''-disulfonate) (1); protein/peptide distribution: abnormal (sodium chloride) (6); protein/peptide distribution: abnormal (glucose) (2); protein/peptide distribution: abnormal (Calcofluor White) (2); protein/peptide distribution: abnormal (hydroxyurea) (2); protein/peptide distribution: abnormal (nocodazole) (2); protein/peptide distribution: abnormal (ethanol) (4); protein/peptide distribution: abnormal (L-cysteine) (1); protein/peptide distribution: abnormal (hydrogen peroxide) (1); protein/peptide distribution: abnormal (lysine) (1); protein/peptide distribution: abnormal (leptomycin B) (1); protein/peptide distribution: abnormal (benomyl) (1); protein/peptide distribution: abnormal (phleomycin D1) (2); protein/peptide distribution: abnormal (L-methionine) (1); protein/peptide distribution: abnormal (phleomycin) (1); protein/peptide distribution: abnormal (acetic acid) (1); protein/peptide distribution: abnormal (1-NA-PP1) (1); protein/peptide distribution: abnormal (galactose) (1); protein/peptide distribution: abnormal (CK-666) (1)
